Organism: Mus musculus
Source: MSigDB 2026.2.Mm, GO biological process

Members (40):
Mdk, Il17a, Abi3bp, Mapk9, Tnf, Reg3g, Abcg2, Il1a, Hmox1, F2r, Stat3, Dsg2, Ccdc92, Ccr2, Extl3, Lrrc25, Tlr4, Tlr3, Filip1l, Ager, Clec10a, Ptpn6, Hif1a, Wdr83, Timp1,
Reg3a, Alox5, Hc, Il6, Nfkbiz, Cd44, Cytl1, Cfh, Pparg, Grn, Il33, Git1, Siglecg, Cd24a, Cd83

Gene list: GOBP_INFLAMMATORY_RESPONSE_TO_WOUNDING
inflammatory response to wounding
Exact source: GO:0090594
